GO term: polysaccharide metabolic process
Species: Candida albicans SC5314
Database: Gene Ontology annotations
Description: The chemical reactions and pathways involving a polysaccharide, a polymer of many (typically more than 10) monosaccharide residues linked glycosidically.
Identifier: GO:0005976
Synonyms: polysaccharide metabolism
Parent terms: is a carbohydrate metabolic process; is a macromolecule metabolic process
Child terms with annotated genes: polysaccharide biosynthetic process (43); polysaccharide catabolic process (15); cell wall polysaccharide metabolic process (39); glucan metabolic process (44)
Aspect: biological process
Evidence codes: IEA electronic annotation

Genes annotated directly (1):
- SGA1 (glucan 1,4-alpha-glucosidase): acts upstream of or within, IEA

Further genes annotated to more specific terms (65):
- ATG12
- ATG18
- BGL22 (Bgl22p)
- BIG1 (Big1p)
- BMT1 (Bmt1p)
- BMT3 (Bmt3p)
- BMT4 (Bmt4p)
- CAALFM_C100860WA (uncharacterized protein)
- CAALFM_C103330CA (uncharacterized protein)
- CAALFM_C114060WA (17-beta-hydroxysteroid dehydrogenase-like protein)
- CAALFM_C301820WA (uncharacterized protein)
- CAALFM_C302930WA (uncharacterized protein)
- CAALFM_C405350WA (uncharacterized protein)
- CAG1 (guanine nucleotide-binding protein subunit alpha)
- CWH41 (Cwh41p)
- ENG1 (endo-1,3(4)-beta-glucanase)
- EXG2 (glucan exo-1,3-beta-glucosidase)
- GAC1 (protein phosphatase regulator)
- GDB1 (bifunctional 4-alpha-glucanotransferase/amylo-alpha-1,6-glucosidase)
- GLC3 (1,4-alpha-glucan branching enzyme)
- GPA2 (guanine nucleotide-binding protein subunit alpha)
- GPH1 (glycogen phosphorylase)
- GSC1 (1,3-beta-glucan synthase)
- GSL1 (Gsl1p)
- GSL2 (Gsl2p)
- GSY1 (glycogen (starch) synthase)
- HOS1 (histone deacetylase)
- KRE1 (Kre1p)
- KRE5 (Kre5p)
- KRE6 (beta-glucan synthesis-associated protein)
- KRE62 (Kre62p)
- KRE9 (Kre9p)
- MNN2 (Mnn2p)
- MNN21 (alpha-1,2-mannosyltransferase MNN2)
- MNN22 (Mnn22p)
- MNN23 (Mnn23p)
- MNN24 (Mnn24p)
- MNN26 (Mnn26p)
- MNN41
- MNN42
- MNN43
- MNN44
- MNN45
- MNN46
- MNN47
- MNS1 (mannosyl-oligosaccharide 1,2-alpha-mannosidase)
- MP65 (putative family 17 glucosidase)
- PGA4 (1,3-beta-glucanosyltransferase)
- PGA5 (1,3-beta-glucanosyltransferase)
- PHR1 (Phr1p)
- PHR2 (1,3-beta-glucanosyltransferase)
- PHR3 (1,3-beta-glucanosyltransferase)
- RHD1 (Rhd1p)
- RHO1 (Rho family GTPase)
- ROT2 (glucan 1,3-alpha-glucosidase ROT2)
- SKN1 (Skn1p)
- SKN2 (Skn2p)
- SMI1 (Smi1p)
- SMI1B (Smi1bp)
- SPO72 (Spo72p)
- SPR1 (Spr1p)
- TPK1 (cAMP-dependent protein kinase catalytic subunit TPK1)
- TPK2 (cAMP-dependent protein kinase catalytic subunit)
- UGP1 (UTP glucose-1-phosphate uridylyltransferase)
- XOG1 (glucan 1,3-beta-glucosidase)
